Vitamin D sensitive calcium signaling in depression
Homo sapiens, Harmonizome dataset WikiPathways Pathways 2024

Link: https://www.wikipathways.org/pathways/WP4698.html
Set type: pathway
Association: protein-pathway associations from curated pathways
Measurement: association by literature curation

Genes (36):
- ATP2B1 (ATPase plasma membrane Ca2+ transporting 1)
- ATP2B2 (ATPase plasma membrane Ca2+ transporting 2)
- ATP2B3 (ATPase plasma membrane Ca2+ transporting 3)
- ATP2B4 (ATPase plasma membrane Ca2+ transporting 4)
- BCL2 (BCL2 apoptosis regulator)
- CACNA1C (calcium voltage-gated channel subunit alpha1 C)
- CALB1 (calbindin 1)
- CHRM1 (cholinergic receptor muscarinic 1)
- CYP27A1 (cytochrome P450 family 27 subfamily A member 1)
- CYP27B1 (cytochrome P450 family 27 subfamily B member 1)
- G6PD (glucose-6-phosphate dehydrogenase)
- GCLC (glutamate-cysteine ligase catalytic subunit)
- GGT1 (gamma-glutamyltransferase 1)
- GRIN1 (glutamate ionotropic receptor NMDA type subunit 1)
- GRIN2A (glutamate ionotropic receptor NMDA type subunit 2A)
- GRIN2B (glutamate ionotropic receptor NMDA type subunit 2B)
- GRIN2C (glutamate ionotropic receptor NMDA type subunit 2C)
- GRIN2D (glutamate ionotropic receptor NMDA type subunit 2D)
- GRM5 (glutamate metabotropic receptor 5)
- GSR (glutathione-disulfide reductase)
- ITPR1 (inositol 1,4,5-trisphosphate receptor type 1)
- ITPR2 (inositol 1,4,5-trisphosphate receptor type 2)
- ITPR3 (inositol 1,4,5-trisphosphate receptor type 3)
- KCNQ2 (potassium voltage-gated channel subfamily Q member 2)
- KCNQ3 (potassium voltage-gated channel subfamily Q member 3)
- KDM1A (lysine demethylase 1A)
- KDM1B (lysine demethylase 1B)
- KDM3A (lysine demethylase 3A)
- KDM6B (lysine demethylase 6B)
- NFE2L2 (NFE2 like bZIP transcription factor 2)
- PVALB (parvalbumin)
- RXRA (retinoid X receptor alpha)
- SLC8A1 (solute carrier family 8 member A1)
- TPH1 (tryptophan hydroxylase 1)
- TPH2 (tryptophan hydroxylase 2)
- VDR (vitamin D receptor)
